Compound: L-phenylalanine
Species: Homo sapiens
Database: DSigDB
Evidence: PubChem bioassay activity

Targets (2):
- ESR1 (estrogen receptor 1): Potency 11.2202 uM
- NFE2L2 (NFE2 like bZIP transcription factor 2): Potency 54.4827 uM
